GO term: fucosyltransferase activity
Species: Danio rerio
Database: Gene Ontology annotations
Description: Catalysis of the transfer of a fucosyl group to an acceptor molecule, typically another carbohydrate or a lipid.
Identifier: GO:0008417
Parent terms: is a hexosyltransferase activity
Child terms with annotated genes: alpha-(1->3)-fucosyltransferase activity (11); alpha-(1->6)-fucosyltransferase activity (2); peptide-O-fucosyltransferase activity (3)
Aspect: molecular function
Evidence codes: IEA electronic annotation; IMP mutant phenotype

Genes annotated directly (1):
- gmds (GDP-mannose 4,6-dehydratase): enables, IMP PMID:21060795

Genes annotated directly: enables, IEA (12):
fut9b.5 ft1 fut9b.3 si:ch1073-440p11.2 fut9b.2 ft2 pofut3 fut9b.6 pofut4 fut9b.1 zmp:0000001132 fut7

Further genes annotated to more specific terms (3):
- fut8a (fucosyltransferase 8a (alpha (1,6) fucosyltransferase))
- fut8b (fucosyltransferase 8b (alpha (1,6) fucosyltransferase))
- pofut1 (protein O-fucosyltransferase 1)
